Organism: Rattus norvegicus
Source: Gene Ontology annotations
Aspect: molecular function
Evidence codes: IBA biological aspect of ancestor; ISO sequence orthology

Genes annotated directly (1):
- Hamp (hepcidin antimicrobial peptide): enables, IBA; ISO

GO term: iron ion transmembrane transporter inhibitor activity
Binds to and stops, prevents, or reduces the activity of an iron ion transmembrane transporter.
Identifier: GO:0097690
Synonyms: iron channel inhibitor activity
Parent terms: is a transporter inhibitor activity
